ERO1B (Homo sapiens): relations recorded in curated interaction databases

ERO1B interacts with ATP4A (IntAct/BioGRID) [PMID 26186194, 28514442, 33961781]; BRCA1 (BioGRID) [PMID 22990118]; BRICD5 (BioGRID) [PMID 33961781]; C1orf54 (BioGRID) [PMID 33961781]; CALR3 (BioGRID) [PMID 34079125]; CALU (BioGRID) [PMID 34079125]; CEACAM8 (BioGRID) [PMID 33961781]; CGA (BioGRID) [PMID 33961781]; DPP4 (BioGRID) [PMID 34709727]; EGFR (BioGRID) [PMID 35384245]; EPHA10 (IntAct/BioGRID) [PMID 35384245]; ERO1A (IntAct/BioGRID) [PMID 26186194, 28514442, 33961781]; ERP44 (IntAct/BioGRID) [PMID 11847130, 28514442, 33961781]; FBXO2 (IntAct/BioGRID) [PMID 26186194, 28514442, 33961781]; FBXO6 (IntAct/BioGRID) [PMID 22268729, 26186194, 28514442, 33961781]; GPX4 (BioGRID) [PMID 26344197]; HEPACAM2 (IntAct/BioGRID) [PMID 26186194, 28514442, 33961781]; HPN (BioGRID) [PMID 33961781]; HSPA5 (BioGRID) [PMID 33957083, 33961781]; IGF1R (IntAct/BioGRID) [PMID 35384245]; INS (BioGRID) [PMID 32457219]; INSR (IntAct/BioGRID) [PMID 35384245]; LLCFC1 (BioGRID) [PMID 33961781]; LRRC59 (BioGRID) [PMID 34079125]; LY6H (BioGRID) [PMID 33961781].
ERO1B interacts with LYZL1 (IntAct/BioGRID) [PMID 28514442]; LYZL2 (IntAct/BioGRID) [PMID 28514442, 33961781]; MAX (BIND) [PMID 12808131]; MYC (BIND) [PMID 12808131]; NECTIN3 (IntAct/BioGRID) [PMID 26186194, 28514442]; OGT (BioGRID) [PMID 32994395]; P4HB (IntAct/BioGRID/HPRD) [PMID 11707400, 11847130, 20802462]; PDGFRA (BioGRID) [PMID 33961781]; PDIA2 (BioGRID) [PMID 20802462]; PDIA3 (IntAct/BioGRID) [PMID 20802462]; PDIA4 (IntAct/BioGRID) [PMID 20802462, 34079125]; PLA2G10 (IntAct/BioGRID) [PMID 28514442]; PLEKHA4 (BioGRID) [PMID 31091453]; PSMA4 (BioGRID) [PMID 26344197]; PTPRK (IntAct/BioGRID) [PMID 26186194, 28514442]; SCGB2A2 (IntAct/BioGRID) [PMID 28514442, 33961781]; SEC22B (IntAct/BioGRID) [PMID 30021884]; SEC61B (BioGRID) [PMID 34079125]; SKP1 (BioGRID) [PMID 33961781]; SLURP1 (BioGRID) [PMID 33961781]; SPEG (HPRD) [PMID 11847130]; ST14 (BioGRID) [PMID 33961781]; SYNE3 (BioGRID) [PMID 34079125]; TAF1 (BIND) [PMID 12808131]; TCTN1 (IntAct/BioGRID) [PMID 26638075].
ERO1B interacts with TCTN3 (IntAct/BioGRID) [PMID 26638075]; TGOLN2 (BioGRID) [PMID 35696571]; TMPRSS13 (BioGRID) [PMID 33961781]; UST (IntAct/BioGRID) [PMID 28514442]; VAPA (BioGRID) [PMID 34079125]; ZNF641 (BioGRID) [PMID 33961781].